GO term: GDF15-GFRAL signaling pathway
Species: Sus scrofa
Database: Gene Ontology annotations
Description: The series of molecular signals initiated by GDF15 binding to GFRAL coreceptor, triggering RET autophosphorylation and activation, in response to stress.
Identifier: GO:0160144
Parent terms: is a cellular response to stress; is a glial cell-derived neurotrophic factor receptor signaling pathway
Aspect: biological process
Evidence codes: IEA electronic annotation

Genes annotated directly (1):
- RET (ret proto-oncogene): involved in, IEA
